Factor: JUND (JunD proto-oncogene, AP-1 transcription factor subunit) (part 2 of 7)
Species: Homo sapiens
Database: GTRD 20.06
Method: at least one ChIP-seq meta-cluster of the factor in the promoter, -1000 to +100 bp from the transcription start site

Bound genes, continued:
BICD1-AS1 BICD2 BICDL1 BICDL2 BICRA BICRA-AS2 BICRAL BIK BIN1 BIN3 BIRC2 BIRC3 BIRC5 BIRC6 BISPR BIVM BIVM-ERCC5 BKGD BLCAP BLID BLK BLM BLMH BLNK BLOC1S1
BLOC1S2 BLOC1S3 BLOC1S4 BLOC1S5 BLOC1S5-TXNDC5 BLOC1S6 BLTP1 BLTP2 BLTP3A BLTP3B BLTP3B-DT BLVRA BLVRB BLVRBP1 BLZF1 BMAL1 BMAL2 BMERB1 BMF BMI1 BMP1 BMP2 BMP2K BMP2K-DT BMP4
BMP7 BMPER BMPR1A BMPR1AP1 BMPR1B BMPR2 BMS1 BMS1P1 BMS1P4 BMS1P4-AGAP5 BNC2 BNC2-AS1 BNIP1 BNIP2 BNIP3 BNIP3L BNIP3P37 BNIP3P44 BOC BOD1 BOD1L1 BOK BOLA1 BOLA3 BOLA3-DT
BOLL BOP1 BORA BORCS5 BORCS7 BORCS8 BPGM BPHL BPIFB1 BPIFB2 BPIFB5P BPIFC BPNT1 BPNT2 BPTF BRAF BRAP BRAT1 BRCA1 BRCA2 BRCC3 BRD1 BRD10 BRD2 BRD3
BRD3OS BRD4 BRD7 BRD8 BRD9 BRD9P1 BRF1 BRF2 BRI3 BRI3BP BRICD5 BRINP2 BRIP1 BRIX1 BRK1 BRK1P2 BRME1 BRMS1 BRMS1L BROX BRPF1 BRPF3 BRSK1 BRSK2 BRWD1
BRWD3 BSCL2 BSDC1 BSG BSN BST1 BST2 BSX BTAF1 BTBD1 BTBD10 BTBD16 BTBD17 BTBD19 BTBD2 BTBD3 BTBD6 BTBD7 BTBD8 BTBD9 BTC BTD BTF3 BTF3L4 BTG1
BTG2 BTG2-DT BTG3 BTG3-AS1 BTG4 BTK BTN2A2 BTN2A3P BTN3A1 BTN3A2 BTN3A3 BTNL12P BTNL8 BTRC BUB1 BUB1B BUB3 BUD13 BUD13-DT BUD23 BUD31 BUD31P1 BX284668.6 BX322234.2 BX323046.1
BX539320.1 BX640515.1 BYSL BZW1 BZW1-AS1 BZW2 C10orf143 C10orf88 C10orf88B C10orf90 C10orf95-AS1 C11orf21 C11orf24 C11orf52 C11orf58 C11orf65 C11orf68 C11orf71 C11orf86 C11orf91 C11orf97 C11orf98 C12orf42 C12orf42-AS1 C12orf43
C12orf57 C12orf60 C12orf75 C12orf75-AS1 C12orf76 C14orf119 C14orf132 C14orf39 C14orf93 C15orf40 C15orf61 C15orf62 C16orf46 C16orf46-AS1 C16orf95 C16orf95-DT C16orf96 C17orf100 C17orf107 C17orf113 C17orf114 C17orf58 C17orf67 C17orf75 C18orf32
C18orf54 C19orf12 C19orf25 C19orf33 C19orf38 C19orf44 C19orf47 C19orf48P C19orf53 C19orf73 C19orf81 C1D C1GALT1 C1GALT1C1 C1GALT1C1L C1orf105 C1orf115 C1orf116 C1orf122 C1orf159 C1orf167 C1orf174 C1orf198 C1orf21 C1orf21-DT
C1orf216 C1orf220 C1orf226 C1orf35 C1orf50 C1orf52 C1orf53 C1orf56 C1orf74 C1orf94 C1QBP C1QL1 C1QL3 C1QL4 C1QTNF1 C1QTNF1-AS1 C1QTNF2 C1QTNF6 C1QTNF9 C1R C1RL C1RL-AS1 C1S C2 C2-AS1
C20orf141 C20orf144 C20orf203 C20orf204 C20orf96 C21orf58 C21orf91 C22orf23 C22orf31 C22orf39 C22orf46P C2CD2 C2CD2L C2CD3 C2CD4A C2CD4D C2CD5 C2orf15 C2orf42 C2orf68 C2orf69 C2orf72 C2orf76 C2orf78 C2orf80
C2orf92 C3 C3AR1 C3orf38 C3orf49 C3orf52 C3orf62 C3orf80 C3orf86P C3P1 C4BPA C4BPB C4orf33 C4orf36 C4orf46 C4orf51 C4orf54 C5 C5AR1 C5AR2 C5orf15 C5orf22 C5orf24 C5orf34 C5orf46
C5orf47 C5orf52 C5orf63 C6 C6orf118 C6orf120 C6orf132 C6orf141 C6orf47 C6orf52 C6orf58 C6orf62 C6orf89 C7orf25 C7orf57 C8A C8B C8G C8orf33 C8orf44 C8orf58 C8orf74 C8orf76 C8orf82 C8orf88
C9 C9orf163 C9orf40 C9orf43 C9orf50 C9orf72 C9orf78 C9orf85 CA11 CA12 CA13 CA14 CA2 CA5A CA5B CA5BP1 CA8 CA9 CAAP1 CAB39 CAB39L CABCOCO1 CABIN1 CABLES1 CABLES2
CABP1-DT CABP2 CABYR CACFD1 CACHD1 CACNA1A CACNA1D CACNA1F CACNA1G CACNA1G-AS1 CACNA1H CACNA2D1 CACNA2D2 CACNA2D4 CACNB1 CACNB3 CACNB4 CACNG2 CACNG6 CACNG7 CACTIN CACUL1 CACYBP CAD CADM1
CADM2 CADM4 CADPS2 CAGE1 CALB1 CALB2 CALCB CALCOCO1 CALCOCO2 CALCR CALCRL CALD1 CALHM3 CALHM4 CALHM5 CALM1 CALM2 CALM3 CALML4 CALR CALR3 CALU CAMK1D CAMK1G CAMK2B
CAMK2D CAMK2G CAMK2N1 CAMK2N2 CAMKK2 CAMKMT CAMLG CAMSAP1 CAMSAP2 CAMSAP3 CAMTA1 CAMTA2 CAND1 CAND2 CANT1 CANX CAP1 CAP1P2 CAPG CAPN1 CAPN1-AS1 CAPN10 CAPN10-DT CAPN11 CAPN12
CAPN14 CAPN15 CAPN2 CAPN3 CAPN5 CAPN6 CAPN7 CAPN8 CAPNS1 CAPRIN1 CAPRIN2 CAPS CAPS2 CAPZA1 CAPZA2 CAPZA3 CAPZB CARD10 CARD14 CARD16 CARD19 CARD6 CARD8 CARD8-AS1 CARF
CARHSP1 CARHSP1-DT CARM1 CARMIL1 CARMIL2 CARMIL3 CARNMT1 CARS1 CARS2 CASC11 CASC17 CASC18 CASC2 CASC23 CASC3 CASD1 CASK CASKIN2 CASP1 CASP10 CASP2 CASP3 CASP4 CASP6 CASP7
CASP8 CASP8AP2 CASP9 CASQ1 CASS4 CAST CASTOR1 CASTOR3P CASZ1 CAT CATIP CATIP-AS1 CATSPER1 CATSPER2P1 CATSPERB CATSPERD CATSPERE CATSPERG CAV1 CAV2 CAV2-DT CAVIN1 CAVIN2 CAVIN3 CBFA2T2
CBFA2T3 CBFB CBL CBLB CBLL1 CBLL1-AS1 CBLN2 CBLN3 CBR1 CBR3 CBR3-AS1 CBR4 CBX1 CBX2 CBX3 CBX3P2 CBX4 CBX5 CBX7 CBX8 CBY1 CBY3 CC2D1A CC2D1B CC2D2A
CC2D2B CCAR1 CCAR2 CCBE1 CCDC102A CCDC102B CCDC106 CCDC107 CCDC110 CCDC112 CCDC116 CCDC117 CCDC12 CCDC121 CCDC122 CCDC124 CCDC125 CCDC126 CCDC127 CCDC13 CCDC13-AS1 CCDC134 CCDC136 CCDC137 CCDC137P1
CCDC138 CCDC14 CCDC141 CCDC142 CCDC144A CCDC144CP CCDC146 CCDC148 CCDC149 CCDC15 CCDC150 CCDC157 CCDC159 CCDC162P CCDC163 CCDC167 CCDC169 CCDC169-SOHLH2 CCDC171 CCDC174 CCDC175 CCDC18 CCDC181 CCDC183 CCDC184
CCDC186 CCDC190 CCDC191 CCDC192 CCDC194 CCDC196 CCDC197 CCDC198 CCDC22 CCDC24 CCDC25 CCDC28A CCDC28A-AS1 CCDC28B CCDC3 CCDC30 CCDC32 CCDC33 CCDC34 CCDC38 CCDC40 CCDC42 CCDC43 CCDC47 CCDC50
CCDC51 CCDC57 CCDC59 CCDC6 CCDC61 CCDC62 CCDC63 CCDC66 CCDC7 CCDC70 CCDC71 CCDC71L CCDC77 CCDC78 CCDC8 CCDC80 CCDC82 CCDC83 CCDC85A CCDC85C CCDC86 CCDC86P2 CCDC87 CCDC88A CCDC88B
CCDC88C CCDC88C-DT CCDC9 CCDC90B CCDC91 CCDC92 CCDC92B CCDC93 CCDC97 CCDC9B CCER1 CCHCR1 CCIN CCK CCL15 CCL16 CCL2 CCL20 CCL27 CCL3 CCL3-AS1 CCL4 CCL4L2 CCL5 CCL5-AS1
CCL7 CCL8 CCM2 CCN1 CCN2 CCN3 CCN5 CCNA2 CCNB1 CCNB1IP1 CCNB2 CCNB2P1 CCNB3 CCNC CCND1 CCND2 CCND3 CCNDBP1 CCNE1 CCNE2 CCNG1 CCNG2 CCNH CCNI CCNJ
CCNJL CCNK CCNL1 CCNL2 CCNO CCNO-DT CCNQ CCNT1 CCNT2 CCNY CCNYL1 CCNYL2 CCP110 CCPG1 CCR10 CCR3 CCR5 CCR5AS CCR7 CCRL2 CCS CCSAP CCSER1 CCSER2 CCT2
CCT3 CCT4 CCT5 CCT6A CCT6B CCT6P1 CCT7 CCT7P2 CCT8 CCZ1B CCZ1P1 CD101-AS1 CD109 CD151 CD163L1 CD164 CD22 CD226 CD24 CD274 CD276 CD2AP CD2BP2 CD300LD CD300LG
CD302 CD320 CD34 CD36 CD37 CD3D CD4 CD40 CD44 CD46 CD46P1 CD47 CD52 CD53 CD55 CD58 CD59 CD63 CD63-AS1 CD68 CD7 CD70 CD72 CD81 CD81-AS1
CD82 CD86 CD8A CD9 CD99 CD99L2 CD99P1 CDA CDADC1 CDC123 CDC14A CDC14B CDC16 CDC20 CDC20-DT CDC23 CDC25A CDC25B CDC25C CDC26 CDC27 CDC34 CDC37 CDC37L1 CDC37L1-DT
CDC40 CDC42 CDC42BPA CDC42BPB CDC42BPG CDC42EP1 CDC42EP2 CDC42EP3 CDC42EP4 CDC42P1 CDC42SE1 CDC42SE2 CDC45 CDC50A CDC5L CDC6 CDC7 CDC73 CDCA2 CDCA3 CDCA4 CDCA4P1 CDCA5 CDCA7 CDCA7L
CDCA8 CDH1 CDH10 CDH11 CDH13-AS2 CDH15 CDH17 CDH18 CDH2 CDH23 CDH24 CDH26 CDH3 CDHR1 CDHR2 CDHR3 CDHR4 CDIP1 CDIPT CDIPTOSP CDK1 CDK10 CDK11A CDK11B CDK12
CDK13 CDK14 CDK15 CDK16 CDK17 CDK18 CDK19 CDK2 CDK20 CDK2AP1 CDK2AP2 CDK4 CDK5 CDK5R1 CDK5RAP1 CDK5RAP2 CDK5RAP3 CDK5RAP3P1 CDK6 CDK6-AS1 CDK7 CDK8 CDK9 CDKAL1 CDKL1
CDKL2 CDKL3 CDKL4 CDKL5 CDKN1A CDKN1B CDKN2AIP CDKN2C CDKN2D CDKN3 CDNF CDO1 CDON CDPF1 CDR2 CDR2-DT CDR2L CDRT8 CDS1 CDS2 CDT1 CDV3 CDYL CDYL-AS1 CDYL2
CEACAM1 CEACAM16-AS1 CEACAM19 CEACAM20 CEACAM21 CEACAM22P CEACAM7 CEBPA CEBPA-DT CEBPB CEBPB-AS1 CEBPD CEBPG CEBPZ CEBPZOS CECR2 CECR3 CELA2A CELF1 CELF2 CELF3 CELF4 CELF6 CELSR1 CELSR2
CELSR3 CEMIP CEMIP2 CEMP1 CENATAC CEND1 CENPA CENPB CENPBD1P CENPC CENPE CENPF CENPH CENPI CENPK CENPL CENPM CENPN CENPO CENPP CENPQ CENPS CENPS-CORT CENPT CENPU
CENPV CENPW CENPX CEP104 CEP112 CEP120 CEP128 CEP131 CEP135 CEP15 CEP152 CEP162 CEP164 CEP164P1 CEP170 CEP170B CEP19 CEP192 CEP192P1 CEP20 CEP250 CEP290 CEP295 CEP295NL CEP350
CEP41 CEP43 CEP44 CEP55 CEP57 CEP57L1 CEP63 CEP68 CEP70 CEP72 CEP76 CEP78 CEP83 CEP83-DT CEP85 CEP85L CEP89 CEP95 CEP97 CEPT1 CER1 CERCAM CEROX1 CERS2 CERS5
CERS6 CERT1 CES1 CES2 CES3 CETN2 CETN3 CETN3-AS1 CFAP100 CFAP100-DT CFAP107 CFAP119 CFAP144 CFAP161 CFAP184 CFAP20 CFAP206 CFAP20DC CFAP210 CFAP221 CFAP251 CFAP263 CFAP276 CFAP298 CFAP298-TCP10L
CFAP299 CFAP300 CFAP36 CFAP410 CFAP418 CFAP418-AS1 CFAP43 CFAP45 CFAP46 CFAP52 CFAP53 CFAP54 CFAP58 CFAP58-DT CFAP61 CFAP65 CFAP65-AS1 CFAP68 CFAP69 CFAP70 CFAP73 CFAP74 CFAP77 CFAP90 CFAP91
CFAP92 CFAP96 CFAP97 CFAP99 CFB CFDP1 CFH CFHR3 CFHR4 CFHR5 CFI CFL1 CFL1P1 CFL2 CFLAR CFLAR-AS1 CFTR CFTR-AS2 CGA CGAS CGB1 CGB2 CGB7 CGGBP1 CGN
CGNL1 CGRRF1 CHAC1 CHAC2 CHAF1A CHAF1B CHAMP1 CHCHD1 CHCHD10 CHCHD2 CHCHD2P1 CHCHD3 CHCHD4 CHCHD5 CHCHD6 CHCHD7 CHCT1 CHD1 CHD1L CHD2 CHD3 CHD4 CHD6 CHD7 CHD8
CHD9 CHD9NB CHDH CHEK1 CHEK2 CHERP CHFR CHGB CHI3L2 CHIC1 CHIC2 CHID1 CHILL1 CHIT1 CHKA CHKB CHKB-CPT1B CHKB-DT CHLSN CHM CHML CHMP1A CHMP1B CHMP2A CHMP2B
CHMP3 CHMP4A CHMP4B CHMP4C CHMP5 CHMP6 CHMP7 CHN1 CHN2 CHORDC1 CHP1 CHPF CHPF2 CHPT1 CHRAC1 CHRD CHRDL2 CHRM1-AS1 CHRM3 CHRM4 CHRNA4 CHRNA5 CHRNA6 CHRNA7 CHRNB1
CHRNB4 CHROMR CHST10 CHST11 CHST12 CHST13 CHST15 CHST3 CHST6 CHST7 CHST8 CHSY1 CHTF18 CHTF8 CHTOP CHUK CHURC1 CHURC1-FNTB CIAO1 CIAO2A CIAO2B CIAO3 CIAPIN1 CIART CIB1
CIB2 CIB4 CIBAR1 CIBAR1-DT CIC CIDEB CIDEC CIDECP1 CIITA CILK1 CILP CILP2 CIMAP1B CIMAP1C CIMAP1D CIMIP5 CIMIP6 CINP CIP2A CIPC CIRBP CIRSR CISD1 CISD2 CISD3
CISH CISTR CIT CITED1 CITED2 CITED4 CIZ1 CKAP2 CKAP2-DT CKAP2L CKAP4 CKAP5 CKB CKLF CKLF-CMTM1 CKMT2-AS1 CKS1B CKS2 CLASP1 CLASP2 CLASRP CLBA1 CLCA4 CLCC1 CLCF1
CLCN2 CLCN3 CLCN3P1 CLCN4 CLCN5 CLCN6 CLCN7 CLCNKA CLDN1 CLDN12 CLDN14 CLDN14-AS1 CLDN16 CLDN2 CLDN23 CLDN3 CLDN4 CLDN6 CLDN7 CLDND1 CLDND1-AS1 CLDND2 CLEC16A CLEC2B CLEC2D
CLEC4OP CLEC7A CLECL1P CLGN CLHC1 CLIC1 CLIC2 CLIC3 CLIC4 CLIC5 CLINT1 CLIP1 CLIP2 CLIP4 CLK1 CLK2 CLK3 CLK4 CLMB CLMN CLMP CLN3 CLN5 CLN6 CLN8
CLN8-AS1 CLNK CLNS1A CLOCK CLP1 CLPB CLPP CLPTM1 CLPTM1L CLPX CLSPN CLSTN1 CLSTN3 CLTA CLTB CLTC CLTCL1 CLU CLUH CLUHP3 CLUL1 CLVS1 CLXN CLYBL CMAHP
CMAS CMBL CMC1 CMC2 CMC4 CMIP CMPK1 CMTM3 CMTM4 CMTM6 CMTM7 CMTM8 CMTR1 CMTR2 CNBD2 CNBP CNDP2 CNEP1R1 CNGA1 CNGA4 CNGB1 CNIH1 CNIH2 CNIH3 CNIH3-AS2
CNIH4 CNKSR1 CNKSR3 CNN1 CNN2 CNN3 CNNM2 CNNM3 CNNM4 CNOT1 CNOT10 CNOT11 CNOT12 CNOT2 CNOT3 CNOT4 CNOT6 CNOT6L CNOT7 CNOT8 CNOT9 CNP CNPPD1 CNPY1 CNPY2
CNPY4 CNR2 CNST CNTD1 CNTLN CNTN1 CNTN2 CNTN4 CNTNAP1 CNTNAP2 CNTRL CNTROB COA1 COA3 COA4 COA5 COA6 COA6-AS1 COA7 COA8 COASY COBLL1 COCH COG1 COG2
COG3 COG4 COG5 COG7 COG8 COIL COL11A1 COL12A1 COL13A1 COL14A1 COL16A1 COL17A1 COL19A1 COL1A1 COL21A1 COL24A1 COL27A1 COL4A1 COL4A2 COL4A3 COL4A4 COL4A5 COL4A6 COL5A1 COL5A2
COL6A1 COL6A4P1 COL7A1 COL8A1 COL9A2 COL9A3 COLCA1 COLEC10 COLEC11 COLGALT1 COMMD1 COMMD10 COMMD2 COMMD3 COMMD3-BMI1 COMMD4 COMMD5 COMMD6 COMMD7 COMMD8 COMMD9 COMT COMTD1 COP1 COPA
COPB1 COPB2 COPB2-DT COPE COPG1 COPG2 COPRS COPS2 COPS3 COPS4 COPS5 COPS6 COPS7A COPS7B COPS8 COPS8-DT COPS9 COPZ1 COPZ2 COQ10A COQ10B COQ2 COQ3 COQ4 COQ5
COQ6 COQ7 COQ7-DT COQ8A COQ8B COQ9 CORIN CORIN-AS1 CORO1A CORO1B CORO1C CORO2A CORO2B CORO6 CORO7 CORO7-PAM16 COSMOC COTL1 COX10 COX10-DT COX11 COX14 COX15 COX16 COX17
COX18 COX19 COX20 COX4I1 COX5A COX5B COX5BP2 COX6A1 COX6A1P7 COX6B1 COX6B1P7 COX6B2 COX6CP18 COX6CP5 COX7A2 COX7A2L COX7B COX7C COX7CP3 COX8A COXFA4 COXFA4L2 COXFA4L3 CP CPA4
CPA5 CPA6 CPAP CPB2 CPB2-AS1 CPD CPE CPEB1 CPEB1-AS1 CPEB2 CPEB2-DT CPEB3 CPEB4 CPED1 CPLANE1 CPLANE2 CPLX2 CPM CPNE1 CPNE2 CPNE3 CPNE4 CPNE6 CPNE7 CPNE8
CPOX CPPED1 CPQ CPS1 CPSF1 CPSF2 CPSF3 CPSF4 CPSF6 CPSF7 CPT1A CPT1B CPT1C CPT2 CPTP CPVL CR1L CR559946.1 CRABP2 CRACD CRACR2A CRACR2B CRADD CRAMP1 CRAT
CRB1 CRB3 CRBN CRCP CREB1 CREB3 CREB3L1 CREB3L2 CREB3L3 CREB3L4 CREB5 CREBBP CREBL2 CREBRF CREBZF CREG1 CREG2 CRELD1 CRELD2 CREM CRHR1 CRHR2 CRIM1 CRIM1-DT CRIP1
CRIP2 CRIPT CRISP2 CRISP3 CRISPLD1 CRISPLD2 CRK CRKL CRLF1 CRLF2 CRLF3 CRLS1 CRNKL1 CROCCP2 CROT CRPP1 CRPPA CRPPA-AS1 CRTAM CRTAP CRTC1 CRTC2 CRTC3 CRTC3-AS1 CRY1
CRY2 CRYAB CRYBB2 CRYBB2P1 CRYBG1 CRYGC CRYGS CRYL1 CRYM CRYZ CRYZL1 CRYZL2P CRYZL2P-SEC16B CS CSAD CSAG1 CSAG4 CSDE1 CSE1L CSE1L-DT CSF1 CSF1R CSF2RA CSF2RB CSF3
CSF3R CSGALNACT1 CSGALNACT1-AS1 CSGALNACT2 CSGALNACT2-DT CSHL1 CSK CSKMT CSMD1 CSMD2 CSMD2-AS1 CSMD3 CSNK1A1 CSNK1D CSNK1E CSNK1G1 CSNK1G2 CSNK1G3 CSNK2A1 CSNK2A2 CSNK2B CSPG4 CSPG5 CSPP1 CSRNP1
CSRNP2 CSRNP3 CSRP1 CSRP1-AS1 CST3 CST9 CSTA CSTB CSTF1 CSTF2 CSTF2T CSTF3 CSTF3-DT CSTPP1 CT55 CT62 CT69 CT75 CTAGE1 CTAGE7P CTB-1I21.1 CTB-30L5.1 CTBP1 CTBP1-AS CTBP1-DT
CTBP2 CTBS CTC1 CTCF CTDNEP1 CTDP1 CTDP1-DT CTDSP1 CTDSP2 CTDSPL2 CTF1 CTH CTHRC1 CTIF CTLA4 CTNNA1 CTNNA1-AS1 CTNNA2 CTNNA3 CTNNAL1 CTNNB1 CTNNBIP1 CTNNBL1 CTNND1 CTNND2
CTNS CTPS1 CTPS2 CTR9 CTRB1 CTSA CTSB CTSC CTSD CTSE CTSF CTSH CTSK CTSL CTSS CTSV CTSZ CTTN CTTNBP2 CTU2 CTXN1 CUEDC1 CUEDC2 CUL1 CUL2
CUL3 CUL4A CUL4B CUL5 CUL7 CUL9 CUTA CUTALP CUTC CUX1 CWC15 CWC22 CWC25 CWC27 CWF19L1 CWF19L2 CXADR CXCL11 CXCL12 CXCL16 CXCL2 CXCL3 CXCL5 CXCL8 CXCR2
CXCR6 CXorf38 CXorf58 CXorf65 CXXC1 CXXC4 CXXC4-AS1 CXXC5 CYB561 CYB561A3 CYB561D1 CYB561D2 CYB5A CYB5B CYB5D1 CYB5D2 CYB5R1 CYB5R2 CYB5R3 CYB5R4 CYBA CYBC1 CYBRD1 CYC1 CYCS
CYFIP1 CYFIP2 CYGB CYLD CYLD-AS1 CYMP CYMP-AS1 CYP17A1 CYP17A1-AS1 CYP19A1 CYP1B1 CYP1B1-AS1 CYP1D1P CYP20A1 CYP24A1 CYP26A1 CYP26B1 CYP27B1 CYP2B6 CYP2B7P CYP2C18 CYP2C8 CYP2C9 CYP2D6 CYP2E1
CYP2F1 CYP2R1 CYP2S1 CYP2U1-AS1 CYP2W1 CYP39A1 CYP3A4 CYP3A43 CYP3A5 CYP46A1 CYP4A11 CYP4A22 CYP4B1 CYP4F11 CYP4F12 CYP4F3 CYP4V2 CYP4Z2P CYP51A1 CYP51A1-AS1 CYP7A1 CYP8B1 CYREN CYRIB CYSTM1
CYTH1 CYTH2 CYTH3 CYTIP CYTOR CYYR1 CYYR1-AS1 CZIB CZIB-DT D2HGDH DAAM1 DAB1 DAB2 DAB2IP DACH2 DACT3 DACT3-AS1 DAD1 DAG1 DAGLA DAGLB DALRD3 DANCR DAND5 DANT2
DAP DAP-DT DAP3 DAPK1 DAPK2 DAPK3 DAPP1 DARS1 DARS1-AS1 DARS2 DAW1 DAXX DAZAP1 DAZAP2 DBF4 DBF4B DBH-AS1 DBI DBIL5P DBN1 DBNDD1 DBNDD2 DBNL DBP DBR1
DBT DCAF1 DCAF11 DCAF12 DCAF13 DCAF15 DCAF16 DCAF17 DCAF4 DCAF5 DCAF6 DCAF7 DCAF8 DCAF8-DT DCAKD DCBLD1 DCBLD2 DCC DCDC1 DCDC2B DCK DCLK1 DCLRE1A DCLRE1B DCLRE1C
DCN DCP1A DCP1B DCP2 DCPH1 DCST2 DCTN1 DCTN2 DCTN3 DCTN4 DCTN5 DCTN6 DCTN6-DT DCTPP1 DCUN1D1 DCUN1D2 DCUN1D3 DCUN1D4 DCUN1D5 DCXR DCXR-DT DDA1 DDAH2 DDB1 DDB2
DDC DDC-AS1 DDHD1 DDHD1-DT DDHD2 DDI2 DDIAS DDIT3 DDIT4 DDIT4-AS1 DDO DDOST DDR1 DDR2 DDTP1 DDX1 DDX10 DDX11 DDX11-AS1 DDX11L10 DDX11L2 DDX11L5 DDX17 DDX18 DDX19A
DDX19A-DT DDX19B DDX21 DDX23 DDX24 DDX25 DDX27 DDX31 DDX39A DDX39B DDX39B-AS1 DDX39BP2 DDX3P2 DDX3X DDX3Y DDX41 DDX42 DDX46 DDX47 DDX49 DDX5 DDX50 DDX51 DDX52 DDX54
DDX55 DDX56 DDX59 DDX59-AS1 DDX6 DDX60L DEAF1 DECR1 DECR2 DEDD DEDD2 DEF6 DEF8 DEFA8P DEFB1 DEFB113 DEFB135 DEGS1 DEGS2 DEK DELE1 DELEC1 DEMA1 DENND10 DENND1A
DENND1B DENND1C DENND2A DENND2B DENND2C DENND3 DENND3-AS1 DENND4A DENND4B DENND4C DENND5A DENND5B DENND5B-AS1 DENND6A DENND6A-DT DENND6B DENR DEPDC1 DEPDC1B DEPDC4 DEPDC5 DEPDC7 DEPP1 DEPTOR DERA
DERL1 DERL2 DERL3 DESI1 DESI2 DET1 DEXI DFFA DFFB DGAT1 DGAT2 DGAT2-DT DGCR2 DGCR6L DGCR8 DGKA DGKB DGKD DGKE DGKG DGKH DGKI DGKQ DGKZ DGLUCY
DGUOK DGUOK-AS1 DHCR24 DHCR7 DHCR7-DT DHDDS DHDH DHFR DHFR2 DHODH DHPS DHRS1 DHRS11 DHRS12 DHRS13 DHRS2 DHRS3 DHRS4 DHRS4-AS1 DHRS4L2 DHRS7 DHRS7B DHRS7C DHRS9 DHTKD1
DHX15 DHX16 DHX29 DHX30 DHX32 DHX33 DHX34 DHX35 DHX36 DHX37 DHX38 DHX40 DHX57 DHX8 DHX9 DIABLO DIAPH1 DIAPH1-AS1 DIAPH2 DIAPH2-AS1 DIAPH3 DIAPH3-AS1 DICER1 DICER1-AS1 DIDO1
DIMT1 DIMT1P1 DIO1 DIO2 DIO2-AS1 DIP2A DIP2B DIP2C DIP2C-AS1 DIPK1A DIPK2A DIPK2B DIRC3 DIS3 DIS3L DIS3L2 DISC1 DISP2 DISP3 DIXDC1 DKC1 DKFZP434A062 DKK1 DKK2 DKK2-AS2
DKK3 DKKL1 DLAT DLC1 DLD DLEC1 DLEU2 DLG1 DLG1-AS1 DLG2 DLG3 DLG4 DLG5 DLGAP1 DLGAP1-AS6 DLGAP2 DLGAP3 DLGAP4 DLGAP4-AS1 DLGAP5 DLL1 DLL3 DLL4 DLST DLX1
DLX2-DT DLX4 DLX6 DMAC2 DMAC2L DMAP1 DMBX1 DMC1 DMD DMGDH DMKN DMP1-AS1 DMPK DMRT2 DMRTA1 DMTF1 DMTF1-AS1 DMTN DMWD DMXL1 DMXL2 DNA2 DNAAF1 DNAAF10 DNAAF11
DNAAF19 DNAAF2 DNAAF3 DNAAF4 DNAAF4-CCPG1 DNAAF5 DNAAF8 DNAAF9 DNAH1 DNAH10 DNAH11 DNAH12 DNAH14 DNAH2 DNAH5 DNAH7 DNAH9 DNAI1 DNAI3 DNAI4 DNAI7 DNAJA1 DNAJA2 DNAJA2-DT DNAJA3
DNAJA4 DNAJA4-DT DNAJB1 DNAJB11 DNAJB12 DNAJB13 DNAJB14 DNAJB2 DNAJB4 DNAJB5 DNAJB5-DT DNAJB6 DNAJB9 DNAJC1 DNAJC10 DNAJC11 DNAJC12 DNAJC13 DNAJC14 DNAJC16 DNAJC17 DNAJC18 DNAJC19 DNAJC2 DNAJC21
DNAJC24 DNAJC25 DNAJC25-GNG10 DNAJC27 DNAJC27-AS1 DNAJC28 DNAJC3 DNAJC3-DT DNAJC30 DNAJC4 DNAJC5 DNAJC5B DNAJC6 DNAJC7 DNAJC8 DNAJC9 DNAJC9-AS1 DNAL1 DNAL4 DNASE1 DNASE1L1 DNASE1L3 DNASE2 DNASE2B DNER
DNHD1 DNLZ DNM1 DNM1L DNM2 DNM3 DNMBP DNMBP-AS1 DNMT1 DNMT3A DNMT3B DNPEP DNPEP-AS1 DNPH1 DNTTIP1 DNTTIP2 DOC2A DOC2B DOCK10 DOCK11 DOCK2 DOCK3 DOCK4 DOCK5 DOCK6
DOCK7 DOCK7-DT DOCK8 DOCK9 DOHH DOK1 DOK4 DOK7 DOLK DOLPP1 DONSON DOP1A DOP1B DORIP1 DOT1L DPAGT1 DPCD DPEP2 DPF1 DPF2 DPF3 DPH1 DPH2 DPH3 DPH5
DPH5-DT DPH6-DT DPH7 DPM1 DPM2 DPM3 DPP10 DPP10-AS1 DPP3 DPP4 DPP7 DPP8 DPP9 DPPA2 DPRXP3 DPY19L1 DPY19L2 DPY19L2P1 DPY19L2P2 DPY19L2P3 DPY19L3 DPY19L3-DT DPY19L4 DPY30 DPYD-AS1
DPYS DPYSL2 DPYSL3 DPYSL5 DQX1 DR1 DRAM1 DRAM1-AS1 DRAM2 DRAP1 DRC1 DRC10 DRC12 DRC2 DRC3 DRC4 DRC7 DRC8 DRC9 DRD1 DRD2 DRG1 DRG2 DROSHA DRP2
DSC2 DSC3 DSCAM-AS1 DSCAM-IT1 DSCAML1 DSCC1 DSCR4 DSCR8 DSCR9 DSE DSEL-AS1 DSG1-AS1 DSG2 DSG3 DSN1 DSP DSP-AS1 DST DSTN DSTYK DTD1 DTD2 DTHD1 DTL DTNA
DTNA-AS1 DTNB DTNBP1 DTWD1 DTWD2 DTX2 DTX3 DTX3L DTX4 DTYMK DUBR DUOX1 DUS1L DUS2 DUS3L DUS4L DUSP1 DUSP10 DUSP11 DUSP12 DUSP13B DUSP14 DUSP16 DUSP18 DUSP19
DUSP2 DUSP21 DUSP22 DUSP23 DUSP28 DUSP3 DUSP4 DUSP5 DUSP6 DUSP7 DUSP8 DUSP9 DUT DUT-AS1 DUX4L17 DUX4L18 DVL1 DVL2 DVL3 DXO DYDC1 DYDC2 DYM DYNC1H1 DYNC1I2
DYNC1LI1 DYNC1LI2 DYNC1LI2-DT DYNC2H1 DYNC2I1 DYNC2I2 DYNC2LI1 DYNLL1 DYNLL2 DYNLL2-DT DYNLRB1 DYNLRB2 DYNLT1 DYNLT2 DYNLT2B DYNLT3 DYNLT4 DYRK1A DYRK1B DYRK2 DYRK3 DYRK3-AS1 DYRK4 DYSF DZANK1
DZIP1 DZIP1L DZIP3 E2F1 E2F2 E2F3 E2F4 E2F6 E2F7 E2F8 E4F1 EAF1 EAF2 EAPP EARS2 EBAG9 EBF1 EBF4 EBI3 EBLN3P EBNA1BP2 EBP EBPL ECD ECE1
ECE2 ECH1 ECHDC1 ECHDC2 ECI1 ECI2 ECI2-DT ECM1 ECM2 ECPAS ECSIT ECT2 EDAR EDC3 EDC4 EDDM13 EDEM1 EDEM2 EDEM3 EDF1 EDIL3 EDIL3-DT EDN1 EDN3 EDRF1
EDRF1-DT EEA1 EED EEF1A1 EEF1A1P23 EEF1A1P45 EEF1A2 EEF1AKMT1 EEF1AKMT2 EEF1AKMT3 EEF1B2 EEF1B2P3 EEF1B2P6 EEF1D EEF1E1 EEF1G EEF1GP7 EEF2 EEF2K EEF2KMT EEFSEC EEIG1 EEIG2 EEPD1 EFCAB10
EFCAB11 EFCAB12 EFCAB13 EFCAB14 EFCAB14-AS1 EFCAB5 EFCAB6 EFCAB6-DT EFCAB7 EFEMP2 EFHB EFHC1 EFHD1 EFHD2 EFL1 EFNA1 EFNA3 EFNA4 EFNA4-EFNA3 EFNA5 EFNB2 EFNB3 EFR3A EFR3B EFTUD2
EGF EGFL7 EGFL8 EGFLAM EGFLAM-AS1 EGFLAM-AS2 EGFLAM-AS4 EGFLAM-AS5 EGFR EGFR-AS1 EGLN1 EGLN2 EGLN3 EGOT EGR1 EGR2 EGR3 EGR4 EHBP1 EHBP1L1 EHD1 EHD2 EHD3 EHD4 EHF
EHHADH EHHADH-AS1 EHMT1 EHMT2 EI24 EID1 EID2 EID2B EIF1 EIF1AD EIF1AX EIF1AY EIF1B EIF1P5 EIF2A EIF2AK1 EIF2AK2 EIF2AK3 EIF2AK3-DT EIF2AK4 EIF2B1 EIF2B2 EIF2B3 EIF2B4 EIF2B5
EIF2D EIF2S1 EIF2S2 EIF2S3 EIF3A EIF3B EIF3D EIF3E EIF3F EIF3G EIF3H EIF3I EIF3J EIF3J-DT EIF3K EIF3L EIF3M EIF4A1 EIF4A2 EIF4A3 EIF4B EIF4E EIF4E1B EIF4E2 EIF4E2P1
EIF4E3 EIF4EBP1 EIF4EBP2 EIF4EBP3 EIF4ENIF1 EIF4G1 EIF4G2 EIF4G3 EIF4H EIF5 EIF5A EIF5A2 EIF5B EIF6 EIPR1 ELAC1 ELAC2 ELAPOR1 ELAPOR2 ELAVL1 ELAVL2 ELF1 ELF2 ELF3 ELF4
ELK1 ELK3 ELK4 ELL ELL2 ELL3 ELMO1 ELMO2 ELMO2P1 ELMO3 ELMOD1 ELMOD2 ELMOD3 ELN ELN-AS1 ELOA ELOA-AS1 ELOB ELOC ELOF1 ELOVL1 ELOVL2 ELOVL2-AS1 ELOVL3 ELOVL5
ELOVL6 ELOVL7 ELP1 ELP2 ELP3 ELP4 ELP5 ELP6 ELSPBP1 EMC1 EMC1-AS1 EMC10 EMC2 EMC3 EMC4 EMC6 EMC7 EMC8 EMC9 EMCN EME1 EME2 EMG1 EMG1-1 EMILIN2
EML2 EML3 EML4 EML5 EML6 EMP1 EMP2 EMP3 EMSY EMSY-DT EMX1 EMX2 EMX2OS EN1 EN2 EN2-DT ENAH ENC1 ENDOD1 ENDOG ENDOV ENGASE ENKD1 ENKUR ENO1
ENO1-AS1 ENO2 ENO3 ENO4 ENOPH1 ENOSF1 ENOX2 ENPEP ENPP1 ENPP2 ENPP3 ENPP5 ENPP7 ENSA ENSG00000004866 ENSG00000064489 ENSG00000100101 ENSG00000103832 ENSG00000105793 ENSG00000105889 ENSG00000105988 ENSG00000106540 ENSG00000111671 ENSG00000111780 ENSG00000111850
ENSG00000112541 ENSG00000115239 ENSG00000116957 ENSG00000120341 ENSG00000120709 ENSG00000123870 ENSG00000124224 ENSG00000124593 ENSG00000125695 ENSG00000125899 ENSG00000128438 ENSG00000130703 ENSG00000132204 ENSG00000133961 ENSG00000137843 ENSG00000139323 ENSG00000140650 ENSG00000141858 ENSG00000141979 ENSG00000142539 ENSG00000144455 ENSG00000144785 ENSG00000145391 ENSG00000145979 ENSG00000146147
ENSG00000148362 ENSG00000149557 ENSG00000150526 ENSG00000151067 ENSG00000151327 ENSG00000152926 ENSG00000154874 ENSG00000156273 ENSG00000157021 ENSG00000158169 ENSG00000158747 ENSG00000159216 ENSG00000159239 ENSG00000163156 ENSG00000164053 ENSG00000164393 ENSG00000165121 ENSG00000166272 ENSG00000166848 ENSG00000166984 ENSG00000167774 ENSG00000167807 ENSG00000168852 ENSG00000169084 ENSG00000169093
ENSG00000170919 ENSG00000171570 ENSG00000173366 ENSG00000174840 ENSG00000176124 ENSG00000176222 ENSG00000176510 ENSG00000176654 ENSG00000176700 ENSG00000176912 ENSG00000176933 ENSG00000177337 ENSG00000177418 ENSG00000177738 ENSG00000177803 ENSG00000177822 ENSG00000178636 ENSG00000178734 ENSG00000178882 ENSG00000179038 ENSG00000179342 ENSG00000179362 ENSG00000179460 ENSG00000180071 ENSG00000180385
ENSG00000181135 ENSG00000181222 ENSG00000181355 ENSG00000181511 ENSG00000181741 ENSG00000182621 ENSG00000182912 ENSG00000183308 ENSG00000183514 ENSG00000184220 ENSG00000184414 ENSG00000185168 ENSG00000186076 ENSG00000186152 ENSG00000186184 ENSG00000186301 ENSG00000186369 ENSG00000186448 ENSG00000186493 ENSG00000186854 ENSG00000187534 ENSG00000188002 ENSG00000188185 ENSG00000188223 ENSG00000188365
ENSG00000188477 ENSG00000196085 ENSG00000196096 ENSG00000196295 ENSG00000196605 ENSG00000196656 ENSG00000196741 ENSG00000196826 ENSG00000196951 ENSG00000197099 ENSG00000197182 ENSG00000197364 ENSG00000197536 ENSG00000197670 ENSG00000197912 ENSG00000197943 ENSG00000198106 ENSG00000198211 ENSG00000198580 ENSG00000198948 ENSG00000199480 ENSG00000199691 ENSG00000200084 ENSG00000200895 ENSG00000201533
ENSG00000201581 ENSG00000201912 ENSG00000202360 ENSG00000203321 ENSG00000203363 ENSG00000203441 ENSG00000203497 ENSG00000203498 ENSG00000203546 ENSG00000203706 ENSG00000203709 ENSG00000203761 ENSG00000203804 ENSG00000204055 ENSG00000204685 ENSG00000204709 ENSG00000204860 ENSG00000205361 ENSG00000205534 ENSG00000205622 ENSG00000205794 ENSG00000205971 ENSG00000206145 ENSG00000206417 ENSG00000206549
ENSG00000206828 ENSG00000212127 ENSG00000212978 ENSG00000213026 ENSG00000213108 ENSG00000213117 ENSG00000213148 ENSG00000213149 ENSG00000213160 ENSG00000213172 ENSG00000213204 ENSG00000213228 ENSG00000213486 ENSG00000213513 ENSG00000213560 ENSG00000213594 ENSG00000213644 ENSG00000213711 ENSG00000213785 ENSG00000213871 ENSG00000213872 ENSG00000213888 ENSG00000213904 ENSG00000213946 ENSG00000214106
ENSG00000214111 ENSG00000214145 ENSG00000214161 ENSG00000214265 ENSG00000214289 ENSG00000214347 ENSG00000214369 ENSG00000214439 ENSG00000214533 ENSG00000214581 ENSG00000214807 ENSG00000214853 ENSG00000214890 ENSG00000214900 ENSG00000214999 ENSG00000215067 ENSG00000215096 ENSG00000215110 ENSG00000215154 ENSG00000215237 ENSG00000215286 ENSG00000215296 ENSG00000215380 ENSG00000215440 ENSG00000215447
ENSG00000215464 ENSG00000215483 ENSG00000215486 ENSG00000215589 ENSG00000215790 ENSG00000215838 ENSG00000215878 ENSG00000215900 ENSG00000216324 ENSG00000216331 ENSG00000216378 ENSG00000216519 ENSG00000216621 ENSG00000216775 ENSG00000217041 ENSG00000217078 ENSG00000217372 ENSG00000217643 ENSG00000217680 ENSG00000217718 ENSG00000217801 ENSG00000217862 ENSG00000218048 ENSG00000218180 ENSG00000218198
ENSG00000218261 ENSG00000218483 ENSG00000218586 ENSG00000218617 ENSG00000218834 ENSG00000218902 ENSG00000218976 ENSG00000218996 ENSG00000219149 ENSG00000219391 ENSG00000219491 ENSG00000219529 ENSG00000219608 ENSG00000219993 ENSG00000220030 ENSG00000220131 ENSG00000220139 ENSG00000220204 ENSG00000220370 ENSG00000220378 ENSG00000220412 ENSG00000220804 ENSG00000220871 ENSG00000221514 ENSG00000221571
ENSG00000221990 ENSG00000222496 ENSG00000223012 ENSG00000223117 ENSG00000223396 ENSG00000223398 ENSG00000223436 ENSG00000223473 ENSG00000223475 ENSG00000223478 ENSG00000223485 ENSG00000223508 ENSG00000223516 ENSG00000223546 ENSG00000223624 ENSG00000223635 ENSG00000223653 ENSG00000223721 ENSG00000223725 ENSG00000223734 ENSG00000223745 ENSG00000223768 ENSG00000223797 ENSG00000223799 ENSG00000223838
ENSG00000223847 ENSG00000223896 ENSG00000223899 ENSG00000223910 ENSG00000223935 ENSG00000223993 ENSG00000224031 ENSG00000224032 ENSG00000224043 ENSG00000224063 ENSG00000224086 ENSG00000224092 ENSG00000224093 ENSG00000224110 ENSG00000224128 ENSG00000224136 ENSG00000224157 ENSG00000224208 ENSG00000224251 ENSG00000224256 ENSG00000224260 ENSG00000224311 ENSG00000224321 ENSG00000224358 ENSG00000224361
ENSG00000224367 ENSG00000224412 ENSG00000224415 ENSG00000224418 ENSG00000224436 ENSG00000224441 ENSG00000224467 ENSG00000224476 ENSG00000224493 ENSG00000224505 ENSG00000224570 ENSG00000224579 ENSG00000224614 ENSG00000224647 ENSG00000224671 ENSG00000224672 ENSG00000224680 ENSG00000224711 ENSG00000224727 ENSG00000224758 ENSG00000224786 ENSG00000224820 ENSG00000224825 ENSG00000224897 ENSG00000224916
ENSG00000224988 ENSG00000225046 ENSG00000225138 ENSG00000225173 ENSG00000225216 ENSG00000225226 ENSG00000225259 ENSG00000225264 ENSG00000225297 ENSG00000225302 ENSG00000225336 ENSG00000225401 ENSG00000225406 ENSG00000225442 ENSG00000225506 ENSG00000225511 ENSG00000225513 ENSG00000225580 ENSG00000225642 ENSG00000225650 ENSG00000225720 ENSG00000225727 ENSG00000225728 ENSG00000225742 ENSG00000225746
ENSG00000225760 ENSG00000225774 ENSG00000225779 ENSG00000225806 ENSG00000225807 ENSG00000225879 ENSG00000225880 ENSG00000225885 ENSG00000225914 ENSG00000225935 ENSG00000225964 ENSG00000225969 ENSG00000225975 ENSG00000225978 ENSG00000225981 ENSG00000226193 ENSG00000226200 ENSG00000226239 ENSG00000226242 ENSG00000226243 ENSG00000226273 ENSG00000226314 ENSG00000226330 ENSG00000226352 ENSG00000226386
ENSG00000226412 ENSG00000226419 ENSG00000226435 ENSG00000226441 ENSG00000226445 ENSG00000226472 ENSG00000226510 ENSG00000226570 ENSG00000226580 ENSG00000226592 ENSG00000226604 ENSG00000226652 ENSG00000226659 ENSG00000226747 ENSG00000226756 ENSG00000226767 ENSG00000226803 ENSG00000226819 ENSG00000226853 ENSG00000226856 ENSG00000226864 ENSG00000226912 ENSG00000226944 ENSG00000226952 ENSG00000226954
ENSG00000226965 ENSG00000227008 ENSG00000227014 ENSG00000227028 ENSG00000227036 ENSG00000227038 ENSG00000227068 ENSG00000227096 ENSG00000227097 ENSG00000227110 ENSG00000227141 ENSG00000227177 ENSG00000227181 ENSG00000227195 ENSG00000227198 ENSG00000227236 ENSG00000227243 ENSG00000227245 ENSG00000227248 ENSG00000227383 ENSG00000227398 ENSG00000227482 ENSG00000227492 ENSG00000227540 ENSG00000227543
ENSG00000227563 ENSG00000227634 ENSG00000227671 ENSG00000227702 ENSG00000227722 ENSG00000227775 ENSG00000227790 ENSG00000227799 ENSG00000227813 ENSG00000227925 ENSG00000227946 ENSG00000227953 ENSG00000227959 ENSG00000228002 ENSG00000228007 ENSG00000228015 ENSG00000228027 ENSG00000228043 ENSG00000228044 ENSG00000228065 ENSG00000228076 ENSG00000228111 ENSG00000228144 ENSG00000228169 ENSG00000228175
